TTC39B
Homo sapiens, miEAA, miRTarBase mature

microRNAs (60):
- hsa-miR-335-5p
- hsa-miR-4755-5p
- hsa-miR-3689a-3p
- hsa-miR-4257
- hsa-miR-6511a-5p
- hsa-miR-30b-3p
- hsa-miR-1277-5p
- hsa-miR-4695-5p
- hsa-miR-6840-3p
- hsa-miR-153-5p
- hsa-miR-650
- hsa-miR-3667-3p
- hsa-miR-7977
- hsa-miR-3913-5p
- hsa-miR-887-5p
- hsa-miR-8061
- hsa-miR-5011-5p
- hsa-miR-3117-5p
- hsa-miR-377-5p
- hsa-miR-1910-3p
- hsa-miR-1827
- hsa-miR-4524b-3p
- hsa-miR-6086
- hsa-miR-4728-5p
- hsa-miR-6734-3p
- hsa-miR-7161-5p
- hsa-miR-204-5p
- hsa-miR-450a-1-3p
- hsa-miR-4760-5p
- hsa-miR-1273h-5p
- hsa-miR-6883-5p
- hsa-miR-7106-5p
- hsa-miR-383-3p
- hsa-miR-4517
- hsa-miR-6785-5p
- hsa-miR-4536-5p
- hsa-miR-6780a-5p
- hsa-miR-6832-3p
- hsa-miR-623
- hsa-miR-6788-5p
- hsa-miR-6779-5p
- hsa-miR-30c-2-3p
- hsa-miR-6799-5p
- hsa-miR-1288-5p
- hsa-miR-3689b-3p
- hsa-miR-190a-3p
- hsa-miR-425-5p
- hsa-miR-3612
- hsa-miR-3122
- hsa-miR-665
- hsa-miR-2467-3p
- hsa-miR-149-3p
- hsa-miR-5006-3p
- hsa-miR-129-5p
- hsa-miR-6513-5p
- hsa-miR-6868-3p
- hsa-miR-3689c
- hsa-miR-30c-1-3p
- hsa-miR-548u
- hsa-miR-211-5p
